microRNA set: GO0035631 cd40 receptor complex
Species: Homo sapiens
Database: miEAA, miRWalk GO mature

microRNAs (21):
- hsa-miR-124-3p
- hsa-miR-146a-5p
- hsa-miR-146b-5p
- hsa-miR-151a-3p
- hsa-miR-15a-5p
- hsa-miR-16-5p
- hsa-miR-195-5p
- hsa-miR-196a-5p
- hsa-miR-199a-5p
- hsa-miR-200c-3p
- hsa-miR-204-5p
- hsa-miR-218-5p
- hsa-miR-223-3p
- hsa-miR-224-5p
- hsa-miR-23b-3p
- hsa-miR-26b-5p
- hsa-miR-29a-3p
- hsa-miR-335-5p
- hsa-miR-34a-5p
- hsa-miR-486-5p
- hsa-miR-744-5p
